Organism: Homo sapiens
Source: Enrichr library ARCHS4 TFs Coexp
Set type: genes whose expression correlates most with the named gene across public RNA-seq samples
Resource: http://amp.pharm.mssm.edu/archs4

Genes (299):
FBXO24 RP11-757C15.4 DLEU1 EIF4A2P1 FLRT3 RAD52 RPL7P52 PABPC1P11 VENTXP4 GLIPR1L2 RSPH10B2 ZNF624 RP13-198D9.4 POC1B RGPD5 CPLANE1 RP11-170N16.1 USP9YP3 RP11-74M13.4 TEX35 SLC35F4 BRAFP1 RDH16 UGCG PTBP2
EFNA5 CCIN TMEM263 NUGGC SLC30A2 MC2R THSD7A CD72 RP11-307A17.2 CEACAM22P IL13 TMCO6 KIF6 STAG3L3 RASGEF1B IZUMO1 FAM227B C2orf81 MTCO1P24 RP11-228M15.1 C12orf60 DELEC1 BCL11A RP11-383G6.4 YWHAQP5
LY6G6E MIR1915HG SPATA6L GOLGA8EP KCNJ5 SPATA2P1 NEPNP OR51B6 ABCC8 RPL23AP66 RP5-1041C10.3 SLC24A4 HEPACAM2 SRD5A1 TAF1L FGF13 ZNF284 ANKRD20A19P RFX2 SIGLEC22P CCDC200 RP11-345K20.2 CTTNBP2 STK24P1 RP11-646I6.3
SUGT1 GSTO2 UNC79 NDST3 TMEM213 SPATA31A7 AL365202.1 CNTNAP3 CTD-2349B8.1 NXNL2 RP5-1000K24.2 DYNAP NPM1P26 KCNK16 KCTD19 REDIC1 EPPIN MTCO2P19 SAXO5 ASB3 RGPD6 MTCO1P19 RBM17P2 EIF4EP1 ZNF233
HTR3B ZNF430 ZNF484 AC005176.2 LCN15 RP11-91P24.1 AKR1B15 ZNF250 OLA1P3 FOXL2NB PRPF39 PA2G4P2 MEIOC GIT2 RP11-329J18.4 IAH1 RPL12P24 VWA5B1 CATSPERB RPS2P44 SAR1A RP11-490K7.4 AL049794.1 TFAP4 FAM180B
OTUD6A RP11-12A20.7 GCSAML RP11-638I2.10 IZUMO2 GLP1R FAM153B RP11-548H18.2 ZRSR2P1 LDHAL6CP MEIS1 CASR CDH7 RAPGEF2 CTC-281F24.3 EIF4EP3 GOLGA2P11 GDF5-AS1 ZNF519 NFIB RP11-484L7.2 TBC1D24 DAAM1 FAM153CP RP11-401E5.2
RP11-157L3.11 ICAM4 CFAP97D1 DNAJC18 IL5 SLC37A3 MROH5 CAAP1 STK3 TMED6 POGLUT1 CASP2 FAM76A SLC30A8 COX11 RHOT1P1 AP006285.2 PRKN CTD-2554C21.2 RP11-240E2.2 KYAT1 RAB14 OR7D2 ELMO2 LMNTD1
ATPAF2 FBXL2 SHISAL2A PAN3 RP5-1063M23.3 KATNAL2 AP002962.1 TAS2R4 IGFL4 PRSS27 PTCHD1 RGPD8 HDAC1P2 SPATC1 PRKAR1AP1 PEBP1P3 MS4A2 KATNA1 USP26 TMEM78 ETNK1 G6PC2 ZNF880 AGBL4 CMSS1
CTD-3018O17.5 CTD-3105H18.18 ANKRD30B RBM17P3 LINC02898 HTR7P1 RP11-298A10.2 PRSS44P NDE1P2 ZNF286B SEC13P1 NPAP1 RP11-460E7.8 GTF2IP7 EXOC3L4 TGM5 EPHA5 TENT2 TMC2 TMEM270 LRRC74B CTD-2568A17.1 XRCC6P5 AP006285.1 SPATA1
SLX4IP CTA-313A17.3 EFCAB3 RP11-244E17.1 NAPG NDUFA5P11 ABHD18 SLC4A5 CIMIP5 RP4-635E18.9 SRSF6 ZNF530 STRC BCLAF3 TAC4 ASPA GALR1 LHFPL5 ATP11C RP11-455G16.1 SAMD8 KCNV1 CLUHP3 PPP1CB ZNF771
FAM74A4 RP1L1 SAR1B RP11-536C10.3 GPRASP3 CIROZ TRBV7-3 PATE4 SLC22A9 GRK7 ARHGAP28 TLL2 RP11-346J10.2 NIM1K PCSK1 GRPEL2 EFCAB6 ANKLE1 RP11-687F6.4 TVP23A ASB18 SPATA21 MRPL37P1 THAP12P9 TMOD1
UBE3D AL023806.1 CSNK1A1 GGNBP1 HARBI1 RP11-152F13.10 TSC22D2 RP11-231P20.2 AC013439.4 C3orf49 RP11-280O24.3 ADRB3 MDS2 SHISA2 GOLGA2P9 PKD1L2 MIDEAS SPRED3 PMS2P9 PCDHB16 GYG2P1 RP11-749H20.3 CFAP74 CTB-50L17.14

Set: PAX4 human tf ARCHS4 coexpression
